Organism: Homo sapiens
Source: Probes & Drugs

Targets (4):
- JAK1 (Janus kinase 1): biochemical pActivity 6.21; cellular pActivity 7.16
- JAK2 (Janus kinase 2): biochemical pActivity 4.89; cellular pActivity 7.06
- JAK3 (Janus kinase 3): biochemical pActivity 4.76; cellular pActivity 5.95
- TYK2 (tyrosine kinase 2): biochemical pActivity 6.21; cellular pActivity 7.16

Compound: cadefrecitinib
